GO term: ammonia assimilation cycle
Species: Candida parapsilosis CDC317
Database: Gene Ontology annotations
Description: The pathway by which ammonia is processed and incorporated into a cell. In an energy-rich (glucose-containing), nitrogen-poor environment, glutamine synthetase and glutamate synthase form an ammonia assimilatory cycle, in which ammonia is incorporated into L-glutamate to form L-glutamine, which then combines with alpha-ketoglutarate to regenerate L-glutamate. This ATP-dependent cycle is essential for nitrogen-limited growth and for steady-state growth with some sources of nitrogen.
Identifier: GO:0019676
Synonyms: glutamate metabolic process via glutamine and ammonia; glutamate metabolism via glutamine and ammonia
Parent terms: is a glutamate metabolic process; is a L-glutamine metabolic process; is a nitrogen utilization
Aspect: biological process
Evidence codes: IEA electronic annotation

Genes annotated directly (3):
- GDH3 (glutamate dehydrogenase (NADP(+))): acts upstream of or within, IEA
- GLN1 (glutamate--ammonia ligase): acts upstream of or within, IEA
- GLT1 (glutamate synthase (NADH)): acts upstream of or within, IEA
